microRNA set: MDA-5 signaling pathway (GO:0039530)
Species: Homo sapiens
Database: miEAA, GO Annotations indirect mature

microRNAs (11):
hsa-miR-15b-5p hsa-miR-502-5p hsa-miR-424-5p hsa-miR-26b-5p hsa-miR-762 hsa-miR-143-3p hsa-miR-4708-5p hsa-miR-4770 hsa-miR-29b-3p hsa-miR-6088 hsa-miR-146a-5p
